# positive regulation of lipoprotein transport

Organism: Gallus gallus
Source: Gene Ontology annotations
Aspect: biological process
Evidence codes: IEA electronic annotation; ISS sequence or structural similarity

Any process that activates or increases the rate or extent of lipoprotein transport.

Genes annotated directly (3):
- PGRMC1 (progesterone receptor membrane component 1): involved in, ISS; IEA
- RXRA (retinoid X receptor alpha): involved in, IEA
- TMEM97 (transmembrane protein 97): involved in, IEA

Identifier: GO:0140077
Parent terms: is a positive regulation of protein transport; is a regulation of lipoprotein transport
Regulates: positively regulates lipoprotein transport
